GO term: transmembrane receptor protein tyrosine kinase adaptor activity
Species: Danio rerio
Database: Gene Ontology annotations
Description: The binding activity of a molecule that brings together a transmembrane receptor protein tyrosine kinase and one or more other molecules, permitting them to function in a coordinated way.
Identifier: GO:0005068
Synonyms: transmembrane receptor protein tyrosine kinase adaptor protein activity
Parent terms: is a signaling receptor complex adaptor activity; is a receptor tyrosine kinase binding
Aspect: molecular function
Evidence codes: IBA biological aspect of ancestor

Genes annotated directly: enables, IBA (11):
si:ch73-335l21.1, frs2a, frs3, irs2b, irs4a, irs1, frs2b, tradd, sh2b3, sh2b2, irs4b
